Organism: Homo sapiens
Source: Harmonizome dataset DGIdb Drug Targets 2026
Set type: drug
Association: protein-drug associations by data aggregation and curation
Measurement: association by data aggregation

Genes (33):
PI4KA, SGK1, PIK3CA, TSC2, PIK3R6, PIK3R4, TSC1, PTEN, PIK3R1, HRAS, PIK3C2G, PIK3R5, PIK3C2A, PIK3C2B, PIK3R3, PIK3R2, RB1, BRAF, PIK3C3, NRAS, CDK4, PIK3CB, PIK3CD, MAP2K1, FGFR1,
FGFR2, FGFR3, PIK3CG, ESR2, ERBB2, ESR1, MTOR, TP53

Set: ALPELISIB
Link: https://dgidb.org/results?searchType=drug&searchTerms=ALPELISIB
